# IPI-549

Organism: Homo sapiens
Source: Probes & Drugs

Targets (7):
- PIK3C3 (phosphatidylinositol 3-kinase catalytic subunit type 3): biochemical pActivity 4.4
- PIK3CD (phosphatidylinositol-4,5-bisphosphate 3-kinase catalytic subunit delta): inhibitor; biochemical pActivity 7.64; cellular pActivity 6.08
- PIK3CG (phosphatidylinositol-4,5-bisphosphate 3-kinase catalytic subunit gamma): inhibitor; biochemical pActivity 9.54; cellular pActivity 7.8; drug target
- PIK3CB (phosphatidylinositol-4,5-bisphosphate 3-kinase catalytic subunit beta): inhibitor; biochemical pActivity 7.09; cellular pActivity 6.62
- PIK3CA (phosphatidylinositol-4,5-bisphosphate 3-kinase catalytic subunit alpha): inhibitor; biochemical pActivity 7.77; cellular pActivity 6.6
- PRKDC (protein kinase, DNA-activated, catalytic subunit): biochemical pActivity 5.32
- PIK3R1 (phosphoinositide-3-kinase regulatory subunit 1): cellular pActivity 7.64
